# ZNF268

Organism: Homo sapiens
Source: miEAA, miRTarBase mature

microRNAs (74):
- hsa-miR-4482-3p
- hsa-miR-297
- hsa-miR-23b-3p
- hsa-miR-584-5p
- hsa-miR-6131
- hsa-miR-6846-3p
- hsa-miR-3611
- hsa-miR-4782-3p
- hsa-miR-558
- hsa-miR-181b-5p
- hsa-miR-219a-5p
- hsa-miR-4678
- hsa-miR-556-5p
- hsa-miR-581
- hsa-miR-30e-3p
- hsa-miR-23a-3p
- hsa-miR-1229-3p
- hsa-miR-6807-3p
- hsa-miR-4436b-5p
- hsa-miR-3160-3p
- hsa-miR-181d-5p
- hsa-miR-181c-5p
- hsa-miR-3942-3p
- hsa-miR-563
- hsa-miR-758-5p
- hsa-miR-6859-3p
- hsa-miR-223-5p
- hsa-miR-568
- hsa-miR-6801-3p
- hsa-miR-6076
- hsa-miR-190a-3p
- hsa-miR-203a-3p
- hsa-miR-296-3p
- hsa-miR-5003-3p
- hsa-miR-3149
- hsa-miR-675-3p
- hsa-miR-7159-3p
- hsa-miR-4487
- hsa-miR-20a-3p
- hsa-miR-6083
- hsa-miR-218-2-3p
- hsa-miR-511-3p
- hsa-miR-342-3p
- hsa-miR-3675-3p
- hsa-miR-30a-3p
- hsa-miR-5011-5p
- hsa-miR-130a-5p
- hsa-miR-1257
- hsa-miR-3136-5p
- hsa-miR-335-3p
- hsa-miR-567
- hsa-miR-643
- hsa-miR-30d-3p
- hsa-miR-181a-5p
- hsa-miR-508-3p
- hsa-miR-6810-3p
- hsa-miR-380-5p
- hsa-miR-4262
- hsa-miR-8075
- hsa-miR-6825-3p
- hsa-miR-6509-5p
- hsa-miR-5002-3p
- hsa-miR-23c
- hsa-miR-4439
- hsa-miR-639
- hsa-miR-6764-3p
- hsa-miR-217-5p
- hsa-miR-331-5p
- hsa-miR-6766-3p
- hsa-miR-943
- hsa-miR-4445-5p
- hsa-miR-1252-3p
- hsa-miR-4729
- hsa-miR-6797-3p
